Organism: Homo sapiens
Source: Enrichr library DepMap CRISPR GeneDependency CellLines 2023
Set type: genes whose CRISPR knockout reduces the fitness of a cancer cell line
Resource: https://depmap.org/

Genes (415):
ACACA, ACSL3, ADAT3, ADNP, ADSS2, AK2, AKIRIN1, ALAD, ALAS1, ALDH18A1, AMER2, AMFR, AMY2A, ANKRD65, ARF1, ARF6, ARHGAP1, ARHGAP23, ARID1B, ARID3B, ARL4D, ARMCX6, ARSI, ATIC, ATP1B3,
ATP2B1, ATP5MG, ATXN7L3, AZIN1, BAP1, BCL6, BCOR, BDH2, BLTP2, BRD2, BRWD1, BTAF1, C11orf86, C19orf38, C1QTNF4, C9orf78, CACNB3, CAD, CAPN5, CARM1, CCDC12, CCNT1, CD19, CDC25A, CDC42EP2,
CDCA3, CDH24, CDK6, CDS2, CEP55, CEPT1, CHCHD3, CHTOP, CIMAP3, CKS2, CLCN6, CLDN6, CNOT11, CNOT9, COA5, COP1, CORO6, COX10, COX5B, COX6B1, CPAMD8, CRB2, CRYBB3, CSDE1, CTBP2,
CTDNEP1, CYB5B, CYC1, DAXX, DDX1, DEFB129, DET1, DHODH, DIAPH1, DLG4, DNAJC30, DOCK2, DOT1L, DPEP3, DPH1, DPH2, DPY19L2, DPY30, DRAP1, DROSHA, DUSP13B, EARS2, EBF1, EED, EEFSEC,
EFNA4, EFR3A, EIF3L, EIF4E2, EIF5B, EMC1, EMC4, EP300, EPS15L1, EPS8L3, EXOC2, EZH2, FAM219A, FAM50A, FARS2, FDFT1, FIMP1, FIS1, FKBP1A, FLCN, FLII, FOSL1, FOXK1, FOXO3, FPGS,
GATC, GCH1, GCN1, GDI1, GFM1, GGT7, GLS, GNB1, GTSE1, H2AC25, H3-3B, HAPSTR1, HARS2, HEATR3, HIF1AN, HIGD2A, HNRNPA2B1, ICMT, IDH3A, IER3IP1, IFRD2, IKZF3, IL11, IL36R, IMPDH2,
IPPK, ITPK1, ITPKA, ITSN2, JADE2, JAZF1, JPH4, JTB, KCNA10, KCNA7, KCNC4, KCNH6, KCNJ14, KCNJ4, KLHL11, KMT2D, KMT5B, KRT33A, KRT4, KRTAP9-6, LAMTOR1, LAMTOR4, LENG8, LIG1, LIN54,
LRRC37A3, LRRC43, LSM12, LTB4R2, MARCHF5, MBD2, MBLAC1, MBNL1, MBTPS2, MCCD1, MCMBP, MDH2, MEAF6, MED10, MED15, MED19, MED24, MEF2B, MEN1, METTL1, METTL5, MGAT1, MGAT2, MICOS10, MIMS1,
MIP, MIX23, MKNK2, MLLT10, MMGT1, MMP28, MOGS, MOK, MORF4L1, MRPL15, MRPL2, MRPL3, MRPL40, MRPL47, MRPL50, MRPL51, MRPS18C, MRPS26, MRPS30, MRPS7, MT1G, MTF1, MTHFD1L, MTR, MUS81,
MYO18A, NAMPT, NCKAP1L, NDUFB4, NEU2, NFE2L1, NMNAT1, NOTO, NSMCE4A, NUP188, OCLN, OR4D2, OR7D2, PARS2, PAX5, PBX2, PC, PCDH7, PCNX3, PDCD6IP, PDCL, PENK, PHC1, PHF12, PI4KB,
PIGC, PIK3CB, PIK3CD, PKIG, PLEKHG6, PNKP, POLR2M, POU2AF1, POU2AF2, POU2AF3, PPCDC, PPIH, PPM1J, PPP6R2, PRAMEF18, PRCC, PRDX6, PROCA1, PRRC2A, PSD4, PSMG1, PSTK, PTAR1, PTMS, PYCR2,
PYGM, PYM1, RAB40C, RAB6A, RANBP1, RARS2, RASD2, RASGRP1, RASGRP2, RASL12, RASSF4, RFK, RFX5, RFX6, RGP1, RHBDL1, RHOA, RICTOR, RNF168, RNF40, RP1, RRAGA, RRAGC, RRP36, RSRC2,
SAP130, SCAF1, SCRN2, SDHB, SEL1L, SEPHS2, SEPSECS, SH3GL1, SHMT2, SIGLEC11, SIGLEC8, SINHCAF, SIX1, SKIC2, SLC16A1, SLC17A7, SLC17A9, SLC20A1, SLC25A10, SLC25A22, SLC25A38, SLC25A5, SLC25A51, SLC29A2, SLC2A1,
SLC3A2, SLC4A5, SLC4A7, SLC52A2, SLC7A1, SLX9, SMARCA4, SMARCD1, SMS, SMYD5, SP3, SPACA7, SPI1, SPPL2C, SSBP3, SSX5, STK11, STK40, STT3B, SUV39H1, SUZ12, SWAP70, SYNCRIP, TACC3, TADA1,
TADA2A, TADA2B, TADA3, TAF13, TAF5L, TAF6L, TAFAZZIN, TBL1XR1, TBX1, TEN1, THOC6, THRAP3, TK1, TMCO4, TMEM201, TMEM230, TOR2A, TRMT6, TSC22D2, TTC7A, TUBB3, TUFM, TXNDC9, TXNRD1, TYRO3,
UBE2V1, UBN1, UBR5, UGT1A4, ULBP2, UMPS, USP18, UXS1, VCF2, VOPP1, VPS26A, VPS29, VPS39, VPS52, VPS53, VPS54, VTI1B, VWA5B2, WDR48, WFIKKN2, XKR7, XRCC2, YEATS2, YIPF3, YPEL3,
YTHDF2, YWHAG, ZBTB7A, ZC3H13, ZFAT, ZFC3H1, ZFR, ZMYND8, ZNF425, ZNF468, ZNF689, ZNRD2, ZRANB2, ZSWIM8, ZW10

Set: KARPAS-422
